# Breast_Kreike07_3712genes_Basal_mets

Organism: Homo sapiens
Source: GeneSigDB
Tissue: Breast
Study organism: Human
Platform: Custom cDNA Array
Source paper: PMID 17910759, TableS51

Table S5 Results of the supervised analysis using SAM software of 71 triple-negative tumors comparing tumors from patients that developed distant metastases as first event (n = 17) with those from patients that remained free of distant metastases as first Due to lack of probe annotation in above URL  fetched the microarray platform annotation from http://microarrays.nki.nl/download/files/operon_hs_060614.xls  which provided mapping of probes/reporters to EnsEMBL done using EnsEMBL Operon V3 design (2003)  

Genes (2590):
SLC40A1, SFRP2, FAM156A, CD59, OSTM1, SDHAF4, NDRG1, GRP, HMGB1, COL6A2, NDUFAF3, MINDY2, ARL6IP1, CNTRL, SPINT2, SDHAF3, RHOA, NDUFB10, SACK1A, UHMK1, AGT, GSTA1, SAC3D1, AHI1, PDP1,
FBXL18, PKDCC, PRP4K, TENT4A, AC068353.1, TRAM1L1, MYADM, EBF4, SLC43A3, SSU72, RAB3D, PLK1, NCOR1, PIGK, TCERG1, KCNK1, ORM2, TLE5, PDLIM5, SF3B1, LRRC17, VPS36, WBP1, YTHDF3, LAMB2,
PLIN3, AGK, RPE, RNU1-14P, PRKCD, RMND1, RP1-86D1.3, ADAMTS3, KDM2A, PGM2L1, OSBPL10, IGFBP6, KGD4, MIPEP, MYOF, FERMT2, NUS1, KLK5, TC2N, RPL31, NELFE, KATNBL1, DDX17, TOB2, THBD,
FBLN2, SEC24C, COX7A2, AHSA2P, NETO2, CNIH4, RPP40, CCDC124, LTBP2, MRPL33, RABGGTB, SC5D, REEP5, GGTLC2, ACBD5, COL9A3, TRPM7, P4HA1, MIMS1, TRPS1, CLK1, TFF1, PEX5, RANBP9, CLIP1,
ZCCHC9, ZBTB21, MGLL, ZCCHC7, APTX, RP1-146I3.1, HNRNPU, STX10, MYO9A, COG3, HMGB1P1, PDPK1, RER1, BICD2, LPP, SLC39A13, ITM2B, PNKD, DDX5, SPP1, SRSF5, RP11-414K1.3, HOXB2, LRRC40, PPIAL4C,
DDR1, JUP, RAF1, IGIP, APLP2, AMOTL2, FXR1, CAPN13, RFX1, HTRA3, P3H1, SRI, PDCD6IP, ZGPAT, TRMT13, PCDH19, CFI, PIGM, C15orf40, PFDN6, CTD-2375G15.1, TRIM48, FPGS, CCDC66, TMEM126A,
MAL, MAP3K4, SRPX, AK4, SPTLC2, GLT8D2, MT1G, KIF1B, GNG11, BBOX1, BNC2, POLR1D, NTAQ1, DDIT4, PARP12, HYI, FUT3, PLEKHG5, ATF1, MYO15B, PPM1F, AC024575.1, NAB1, HECA, PLD4,
PRKCZ, ADAMTS2, MT1B, PHB1, GPT2, AGAP10P, GOLGA8A, ZBTB43, EGFR, DNAAF4, PHF11, LPAR1, CFH, CCDC127, MTSS1, C1orf122, KYAT3, EHBP1L1, IER3IP1, NAP1L1, CTD-2287O16.1, SERPINE1, MPHOSPH10, ZMYND8, RBM33,
TLE4, LDHA, DDX3X, RCC2, CD81, MAB21L4, CERCAM, ANKRD30BP1, ZNF83, HIGD1A, TRIP6, ELOB, ZNHIT3, GSTO2, CHMP5, CCDC90B, CA12, GID8, GCC2, RP11-1319K7.1, ASNS, PGGHG, BOK, GPR183, DOCK10,
RGS1, PLTP, NME3, GTF2F2, A4GNT, CHAF1B, MYLK, CDK8, OS9, HIBCH, MMP3, GLG1, CLSTN1, RHO, IL1R1, PFN2, SOCS5, NUP43, SNX9, MBIP, EDARADD, KRT6B, CRISPLD2, AHNAK2, CDKN1C,
ZBTB11, RPL7A, HECTD1, NBPF20, LAPTM4A, ACKR3, RAB25, DPYSL3, TP53BP2, PNPO, FBN1, AC011139.1, ST6GAL2, IGFBP7, RMND5B, SPDL1, TPTE2, GHR, STK24, NEIL2, CXCL14, RHBDD2, GPX4, MAEA, DACT1,
MAP4, ZNF469, SLFN5, NREP, MFN2, ABCC5, COL1A1, ARPC1B, STAG1, FAR1, SGO1, NRIP1, RXYLT1, ITPKB, TRIP12, SLC16A9, CD47, PCID2, MT2A, DESI1, AK1, CMTM3, CERS5, PEG10, NDN,
RAB32, OAS3, IQGAP2, ATG101, TMEM168, ACADSB, SCGB2A2, TMEM107, MINDY4, PATJ, PRXL2C, CACNA1F, ARL4C, ULK4, AC108108.1, PAF1, EXOSC8, CEP57, IGFBP2, ATP6V1B1, AC007318.5, NECTIN1, SLC39A6, TRAF3IP3, SLC35A3,
PADI2, ZBTB8OSP2, S100A11, NFIX, ABCC11, PATZ1, NEMF, ZNF140, ATG5, WFS1, CTSF, RP5-1120P11.4, NSMCE1, STUB1, B3GNT2, ASS1, FAM161A, POLR2L, TRO, ABHD12, ASNSD1, LSR, TMOD3, RAI2, IFIT1,
SPAG5, GTF2IRD2B, R3HCC1L, FCGR1BP, TRAF4, TMEM123, BAG1, COBL, FSCN1, SLC35B3, VAMP5, WWC1, CTD-2302E22.1, RND3, YTHDC1, EDF1, IL6, SASH1, LDLRAD4, ZFC3H1, CLDN8, ZFAND1, ORM1, COL4A1, ABHD15,
H4C3, OR14A16, FHIP2A, EDNRA, SLC4A11, GTPBP10, FIGNL1, CCNL2, RP5-862P8.2, S100A7, PLEC, PMEPA1, PPWD1, AC017048.3, CAMKK2, PMVK, CD2AP, AL133255.1, DHPS, RPL37AP8, MICALL1, AC004837.3, ATP1A1, DNAJC3, IGF2R,
TNFAIP1, DNAJC19, TCF7L1, CD248, LOXL2, TP53TG1, TUFT1, H1-1, AGPAT5, PRRG4, AGAP5, DAAM1, FHL2, ATP13A2, EDN2, CAPN7, DNAJC25, TMEM184B, YPEL3, REEP6, KRT16, SVBP, CWC27, LAMA4, CASP8AP2,
GAD1, ATP6V1G1, SETD7, AC005412.1, FHL1, SERPINH1, TMEM59, BIRC6, FAM50B, RPS2, UGCG, ACOT13, SDSL, SMYD2, C6orf62, COL8A1, VAT1, DIAPH3, ZNF638, CA9, ITGB1, ZNF302, TAF10, GALNT1, POT1,
BOC, VPS37B, LY6K, CCNL1, ATP5F1EP2, USP8, GS1-124K5.9, SEM1, VWA3B, UPF3B, WWC3, SLC49A3, G2E3, CCDC14, CRABP1, BNIP3L, AOPEP, PINK1, RAB20, SPON2, DCAF10, IMPA2, PIM1, CTD-2547E10.2, PRSS23,
ROGDI, AC090043.1, ACAT1, ADCY8, PAM, SBSPON, BEND5, MRPL43, MAPK13, TASOR, PTPN2, NOPCHAP1, CALB2, CREM, C19orf33, KDM4B, RPL4, EDN1, CAT, MAGED2, RPL26, PTGES, PITPNC1, DIAPH1, DMXL2,
ELF3, KRCC1, GALNT6, SSR3, INTS11, ZNF765, IFI6, GAA, BTF3, SETD5, ENTPD1, CKB, EVI2A, TMEM135, TASOR2, TGFB1, NANOS1, KCNK3, DIXDC1, ANGPT1, PRPF6, MAPRE2, FRG1BP, CMTM8, EFNA1,
MFN1, PODN, RP11-220D10.1, TMEM165, OCEL1, OAZ2, GPRC5A, KLK11, AK9, EML4, TMEM87A, MTO1, KLB, TRIM29, RPL7L1, ARTN, SMOC2, RABL6, RCN3, IVNS1ABP, SLC2A3, STAB1, LAMA5, POLDIP2, PTOV1,
NDUFS4, EHBP1, DLX4, ITGA2, TMF1, MT1E, MYL12B, UBE2E1, DUSP14, PHF10, MTR, PNMA8A, ACOX2, RNASEH2C, BMPR1B, INTS6, ROCK2, RRN3, SARNP, KIF9, AC090579.1, DNAL4, CDK7, SMARCA5, CRIPAK,
IGFBP5, ARL5B, NBPF11, ZC3H15, PMP22, COX14, ABCG1, RTTN, TNXB, MICU1, KDM5B, FNBP4, WLS, GOSR1, GJB1, MUC20, PACC1, MFSD1, NME4, NDUFS5, SNX14, KHK, R3HDM1, ZMYM4, COX6A1,
VCAN, RPL26L1, MRRF, BMERB1, TBC1D9B, DALRD3, AKAP13, EYA4, ZFAS1, CDIP1, ENO1, CMTM6, HERC6, KRT6A, MTMR2, PPIB, CCT4, MUCL1, CPAMD8, MMACHC, RGS10, MELK, CDRT15P3, KRT33A, C1orf198,
ZNF355P, SDHAP1, RPL35, SERPINF1, CASP3, MYO1D, DDIT3, ZNF235, H2BC4, POLR3E, HES4, FARSB, CTD-2626G11.1, PLOD1, SCARB1, UFM1, ZNF440, CLDN4, KRT8, TAF9B, SEMA3G, MAP4K4, DDA1, LPAR6, KCNE4,
CYTH2, SET, RPL19, MEF2C, TJP1, ABHD11, ACTN4, SUMO1, RGS16, SNHG32, UBA6, SLC15A3, DDX39A, PXMP2, ZNF521, P3H3, TAX1BP1, ZNF558, PILRB, GTPBP1, TMBIM4, CREBBP, CDC42, KANK1, RIBC1,
CUEDC1, NDUFB7, CXCL12, NFXL1, CSAD, FAM111B, MALL, GAPVD1, THBS4, EAPP, COX7B2, CYB5R1, ZNF33A, UPF2, KIF2A, ACTN1, RPL27, SGO2, HLA-DQA1, ADGRG1, SURF2, CGN, MYCBP2, ARSA, RP11-458F8.3,
LARP4, FOXA2, CLN3, PPIAP7, SOCS2, ACSM1, PPIAP26, MGST3, MDC1, WDR75, DPP7, NKTR, SPR, USP33, RPL18A, SMG1, LOXL1, ZNF121, TMEM184C, MAGED1, RIGI, PGAP3, MRPL45, TMEM9, CCN2,
CCN1, RDX, MB, KRT14, FKBP9, RNF6, S100P, MRS2, MXRA8, ITGA11, GJB2, SSBP4, KCNN4, MARF1, ARHGAP21, TSC22D1, ORC5, ITLN1, RP11-497H16.5, PIGS, LRPPRC, MBNL2, COCH, LCLAT1, KCNS3,
MT1A, COL10A1, SCP2, TMSB10, PPHLN1, ACLY, AHRR, FOXC1, MOXD1, PLPP2, AZGP1, KRT13, COG6, HLTF, SYNC, MEX3C, CDC5L, SLC25A37, COL5A1, KAT8, TKFC, SCAF11, ORAI3, ACP1, NFIC,
MRPS7, IER5L, OLFML2B, RRAS2, PIK3R3, C2orf76, RPL13A, WNK1, NUP35, NFYB, EMP1, ZNF503, F2R, COX7C, CHID1, SLC35F2, PPP1R1B, PAX6, PSPC1, POGLUT3, SERBP1, VASN, TWF1, NCR1, BCAR1,
TEX2, SEPTIN6, ZNF559, CLSTN2, SERPINA3, LINC00207, TFAP2B, SIGMAR1, COL1A2, LRRFIP1, FOXO1, ELF5, IRF7, ASPN, STAT2, RND1, HSPA2, USP15, RPL32, NUP42, SERPINE2, ASRGL1, PTPN12, CYB5D2, SLC9D1,
TGFB1I1, B3GALT6, CHKB, COX10, CALD1, TJP3, CCDC92, CDCA8, ZNF611, APMAP, A2M, KRT19, EFEMP2, BORCS6, TRIM22, SESTD1, RP11-255A11.7, ZNF264, TTC13, WASHC4, IMMP1L, GALK1, RPS17P2, TLE3, KCNK6,
C18orf32, ASMT, GSTA4, NRN1, ZNF84, THAP4, GAREM1, SUMO2, CBR1, RBMS1, VN1R3, TRAF7, WDR1, GPR37, EIF3D, TYMSOS, AC005522.1, MICAL3, NBPF3, CMC1, POMP, NF1, PTEN, SENP7, ALDH3A2,
GMNN, SCRG1, MCM4, LTF, MS4A4A, ZNF800, ADORA2A-AS1, SRP54, UQCRC2, STARD4, RPS6KA2, HNRNPLL, XPO1, CAMSAP2, ATF7IP2, OR9I1, MBOAT7, SERTAD4, MDH1, HPF1, TRA2A, COL6A1, WNT5B, AC002994.1, SLC66A3,
DNASE1, CASD1, ACTR6, SLC29A3, MAGEA2B, HNRNPDL, NT5C3A, ARHGEF6, OAT, ENO2, PLP2, HEATR3, H2AZ2, GLB1L, STEAP4, MVB12A, KRT7, VLDLR, TRMT1, RLF, ACAA1, ACOT2, PLN, GSDMB, LUM,
IFI27, SERTAD3, C1QTNF3, SCGB2A1, SRPX2, LPIN1, FCGR2B, CILP2, PGRMC2, H4C2, GNS, SLC44A2, TMEM69, FLNB, ABCC13, DSP, GNA11, CYB5R3, THY1, NHSL3, HAUS6, HOPX, THOC1, DIO1, ICA1,
ITGAV, PGM1, HIBADH, RP11-638F5.1, HDIP1, TPRG1L, CTDSPL, ECM2, MGST2, ANGPTL4, ASCC3, CHN1, YPEL5, MTPN, MIDN, RP11-958E11.1, EPN1, PALLD, FZD1, MRPL30, HEPH, MSRB2, PGR, RGP1, MS4A6A,
ANKRD36B, VPS26A, GCAT, B3GNT4, MARCKS, LGR4, ADAM9, TMT1A, WDR4, SETD2, DHX30, IMPDH2, UHRF2, BCAP29, RDH13, RP11-382E15.1, DYNLT3, WDR12, CP, ZC3H4, PKD2, BSG, GBA1, COMMD8, MVP,
AMIGO2, MFSD2A, LASP1, DDX60L, FASTKD1, PEBP1, LMO4, CEP290, MAP3K7, CEBPG, SFRP1, USE1, CHMP4C, RBM7, GRIA2, CEBPD, PYCARD, CDK5RAP3, EFEMP1, CCNC, LONP2, EXOC1, C18ORF21, PKP1, UTP6,
GALNT7, SMPD1, KLHL22, TOM1L2, SHCBP1, INSIG2, NSRP1, B4GALT1, NCAPD3, DPY19L2P2, ABRACL, MTHFR, MAP2, BRCA2, AC007601.1, HOXC10, TIMM17B, KRT15, DEPDC1, HP1BP3, RCAN1, NOL3, TCF4, PTCHD1, TRIM27,
MPND, VEGFA, RNF115, CAVIN3, TATDN1, GADD45GIP1, SACS, EEF1E1, PRTFDC1, GTF3C5, DDX6, KDM6A, CWC15, ELF1, TBCE, RP5-919J22.1, NFIA, QKI, ESM1, NSA2, CFAP298, SHLD2P1, RP11-645C24.2, PLAU, TBC1D8B,
NUTF2, FOLR1, RARA, EIF4B, PDZRN3, PTBP3, SOX10, CH17-12M21.1, ZBED5, COPRS, MCFD2, FNDC3A, COL4A2, LRIG3, ATP11B, NRIP3, SLC2A1, LSM3, TUBB6, SERINC3, NEXN, TRIO, HERC2P9, FNDC1, TMEM37,
SLC12A6, GABBR1, FABP5, AQP5, POLR2I, PGLS, METTL15, ENSA, FABP4, PAQR7, DGCR8, THBS3, HSPB8, SSR1, PPL, NEK7, C4A, MAP1B, NCKAP5L, SRSF7, RGPD1, BLVRB, MARCHF7, TACO1, CBX1,
STOM, SCGB1D2, DNAJB4, RBM34, CLTC, PAPSS2, CEP20, RPL3, ZNF318, OSR1, P2RX5, NUP50, ECHS1, PSMD5, ARHGEF7, A2ML1, ETAA1, GLYATL2, MARVELD1, DDX49, USP53, AZIN2, RXRA, CPNE3, DACH1,
MLF1, SLC25A4, RAB31, ZNF664, EAF2, MGMT, UTP18, TXN, RSRC2, PLK2, ANKRD28, RARRES2, TPR, GOLIM4, SEC63, CLPSL1, POLH, ZMAT5, FKBP7, CCDC80, GALK2, CILP, COA3, SMIM14, MYNN,
ARID1B, CHMP2A, CD200, ITGA6, ABHD3, GTF2H1, LBH, CENPC, MTIF2, TPGS2, VPS54, ZNF292, CD55, PFDN4, TIA1, DTNB, ARB2A, PRSS16, FILIP1L, CLEC3A, FRRS1, CENPA, GLIPR1, SMCHD1, SPAG16,
KRT10, AC002055.4, SFN, DOK5, BCCIP, HOXB7, SLC30A8, GABRE, FAAH, NIPSNAP3A, SRSF10, PRAF2, ITGB4, DDX10, UBL3, NBPF1, SSBP1, SERPINB5, PRIM1, CNN1, RADIL, GLS, TPSAB1, PHF5A, AQP3,
C1GALT1, LSM14A, OR1G1, RCN1, LAIR1, SNAI2, SCPEP1, SHPRH, RRBP1, BACH1, PLS3, ARHGAP20, PROSER2, RIC1, LSM4, KRT10-AS1, MRFAP1, FRMD4A, PEX2, RNF169, GNPTG, SNHG12, MON2, LCN2, MITD1,
ZC2HC1A, ADSS2, SEC14L2, ZNF875, SERPINI1, COPS5, MRPL32, THUMPD2, BSPRY, KHDC4, C1orf116, FOXP1, NPDC1, ANAPC16, F13A1, MNAT1, CAMLG, GSTA2, MZT2B, H1-0, CD151, COL3A1, RAD23B, RCC1, MACF1,
NRBF2, TUSC3, AKAP9, SEC24A, ACTA2, CHMP3, SPDEF, RBBP6, ETS1, GPC4, SS18, MAP4K3, CPZ, GUSB, ELP2, ENAH, DAPK3, RBP7, ECM1, RAP2B, GPI, TRNT1, CSF1R, WFDC1, AC008074.1,
VSIG4, ADK, JUND, RPL23P2, GREM1, ITSN1, PXN, DCN, MTMR6, AHNAK, XAF1, PPIP5K2, EIF2S2P4, CYP4Z2P, HEATR1, IFIT5, PRR5, RP11-324H6.6, PHKA1, PLEKHG4B, TTLL6, ACOT11, MRPS9, POMZP3, PHPT1,
PLPP1, MEST, CHST8, RPS27A, DIAPH2, PDCD10, PDLIM1, FXYD6, CROCC, ANXA4, UBLCP1, PRKD3, CCDC88A, MLPH, PHF6, OR4C2P, SEC16A, FOS, CTHRC1, PDLIM3, TXNDC9, ISYNA1, CCNT2, DBF4, GRHPR,
RP11-298P3.4, LLGL2, LOX, SRSF3, BRD3, ATF7, TRAF5, SLC38A3, NCKAP1, AFG3L2, VPS50, ATOSA, KCNJ5, AMT, ESR1, ID2, TSPAN4, RHOBTB3, ANKRD30A, KIAA1217, NBL1, MYH10, HACD1, ANXA9, PDE7A,
KNL1, RACK1, LAMB3, THOC3, RNPEP, PDXK, AKAP11, ERO1A, NDC80, FAM114A1, FMOD, NUDT5, VTCN1, IBTK, MSRB1, ST3GAL4, NDUFA10, SECISBP2L, WHRN, CTNNAL1, RAB23, CAPZB, FNDC3B, PCNT, UACA,
AGTRAP, NRP2, MSH6, EP300, ANAPC2, GSTM3, HSD17B8, CPM, COL11A1, AGAP14P, LNX2, RB1CC1, COQ4, SEMA4G, HILPDA, RGCC, FBLN1, WDR59, TXNRD1, ABCA5, DSE, TM7SF2, RUNDC1, RNF168, ELOVL1,
AHCTF1, PIK3R1, PFKP, KCTD1, PPP2R5A, RIN2, VWA5A, GSN, SIPA1L2, VGLL4, LAMC2, CST6, DOK1, CDK2AP1, CIRBP, SPRR1B, HAMP, TAF1C, CCDC3, KIAA1143, KIDINS220, SMIM5, POLK, CCN5, WDR41,
ZSCAN18, COL12A1, TMEM256, ASF1B, AC007383.6, AC068491.1, COQ3, MSR1, DNAJB6, ARMCX6, LAMP5, PABIR2, P4HA2, PRPF18, NOL4L, RRP7A, PSIP1, CLIC4, ANKRD10, ZBTB8OSP1, SNAPC5, POLR2E, PARD3, GALNT10, RBKS,
UQCRFS1, CNIH1, COPS2, ELOVL7, DYNC1LI2, TPM2, TBCB, PTPRR, LYRM2, PHIP, ZC3H11A, CHD3, RNF207, PPT1, ANTXR1, MFAP2, SRSF11, UBE2V2, PLPP4, KDM3A, MRC2, ZMYM2, SPTB, ADAM12, BABAM1,
HCFC1R1, STX17, ARPC2, LMCD1, CCDC47, WRNIP1, MET, SVEP1, NFAT5, ITGB3BP, AAMP, LY6D, ARID4B, CLDND1, MFGE8, RSRC1, FXYD1, ANKIB1, MFAP5, CWF19L2, C5orf46, CCNE2, GRB10, RP11-82O18.1, SUZ12,
UGP2, ABCE1, CTAG1B, DNAAF19, EPHA5, ACTB, IGLON5, PSME4, ASAP2, CHKA, ZNF532, SNRNP27, ESCO1, ADIRF, GPM6B, BST2, NEMP1, MT1X, RB1, SEC24D, TPP2, GPR157, OVOL2, ERBB2, EIF2B3,
SCAND2P, RPS17P5, ACOT9, SYTL4, NT5E, GOLGA3, IL11RA, ATL2, MYSM1, NXF1, CLINT1, SULF1, OSBPL8, NECAB3, FAM8A1, RASL11B, CMAHP, NUP153, GPR34, KDM2B, MFAP3L, LDAF1, PCMTD1, ALDH1B1, NIPBL,
WTIP, MAST2, CCDC8, BAZ2B, PIK3C3, TRPM4, OGA, TMEM263, PCLAF, BCL2L13, NPHP3, HMCN1, REXO2, GUSBP1, DCAF15, PRKAG2, TOMM70, PITPNB, PRG4, LAMC1, TTYH3, PYGL, TBC1D1, PKP2, ZNF462,
KRR1, KNSTRN, SURF1, CTDSP1, MRPL10, TNFAIP6, S100A10, PIGF, TNC, MYLIP, NOTCH4, NFRKB, ACAP2, FEZ2, SOD3, FLYWCH2, LUC7L2, AC093838.4, CD99, HAGHL, MMP2, MYL11, ERBIN, FBXO32, SVIL,
SIGLEC1, HMGB1P14, GCA, DDR2, PLEKHG1, MMUT, PLA2G2A, GGCT, SLC15A2, SLC27A1, LGALS7B, PHF3, TSPAN5, GSTT1, STT3B, AXL, SRP9, AL158821.1, IFT80, DKK1, ZMAT3, PTGFRN, POLR2B, INPP4A, P4HTM,
KLHL7, ASTN2, DOK7, DHRS7B, SPOCK1, CENPK, ZDHHC22, PTPRF, SUPT6H, TRIM2, ANKRD17, TGFBI, HMG20A, ITM2A, BHLHE40, MED29, SERP2, LGALS3BP, PIKFYVE, SH3BP4, POSTN, DUSP12, ANXA6, IGF2, LRRFIP2,
DDX55, KRT12, SWAP70, GDE1, COMMD2, ABCF1, PXDC1, ZNF451, PHF20, TBC1D15, EEIG1, PAK1IP1, EDEM2, NLGN2, SLC35F5, MEGF9, RPL22, CAPN1, MRGPRF, GNPTAB, RP11-347C12.2, ZCCHC10, COX6B1, TSPAN32, SPART,
ATP5IF1, TIMP1, TTC14, CCT8L2, EED, RPF2, PPP1R7, PGP, NDUFA8, TGDS, ROPN1B, VMP1, ARHGAP32, CCL28, ZNF12, LYZL4, CTSV, TNK2, RPSA2, EIF1B, ITGB5, DST, SCOC, ANKRD36, PATL1,
GPC3, AC073995.2, TSPAN31, TOMM20, CEBPZ, TFCP2L1, UGGT2, NUPR1, HNRNPA2B1, ODF2L, TDP2, TBCA, HNMT, DHX58, PDZK1, METRN, OSCP1, RABGAP1, C1QTNF6, TFPI, NOP58, DKK3, PSMA7, SELENBP1, SLC25A19,
GNPNAT1, OPTN, GNAI2, RPS17, ARRDC3, NPC1, H2AC8, F11R, CITED4, AL353997.2, NAA38, PIK3R2, RTN3, EIF2D, CFHR4, MEAF6, GMDS, RBM39, GASK1B, S100A8, RALBP1, CAPRIN2, VPS35, DHX40, EIF2AK2,
CLDN12, CSGALNACT2, UPF3A, RANBP2, SALL2, RSAD2, PCNP, PTGES2, CLIC6, MCEE, VCL, RP11-153K16.2, NCK2, SLCO2A1, GPSM2, SMIM11, EPAS1, LGALS1, NME2, ISLR, C9orf72, BTBD3, DCTN3, GIPC1, MPI,
RP11-155D18.11, ATF3, TPRG1, BCS1L, AIMP2, AC055839.1, PSMC5, CASP6, S100A6, SLC33A1, CBX3, ATP5F1E, MAST4, KAT2A, SART3, FSTL1, DCUN1D4, ACTG2, YTHDF1, DOCK7, MUC1, CNN2, RRAGD, PRRG2, FANCL,
RORC, ODZ3, CRIPT, SYTL2, MBNL1, ATIC, DCAF7, MYL12A, TPBG, AIRIM, AEBP1, HNRNPF, RFXANK, RPL12, MED4, RPS2P4, TMEM54, PDGFC, PRRX2, SIRAL1, COQ5, LEF1, KIFC1, POP5, AIF1L,
OBSL1, LTBP1, MTIF3, LTN1, ACADM, ACTR2, LIMA1, SUMF2, MBOAT1, DAB2, RP11-480N24.6, KLF2, HJURP, SLC11A2, PIK3CA, KPNA2, PPM1D, CPAP, C4orf33, ESD, CPXM2, RBX1, TAF1D, AC008073.5, GADD45B,
BNIP3P1, COMP, SLC12A4, DBI, GRM2, TGFB3, PCOLCE, AC079741.2, MPZL3, TSHZ3, RPS24, PLCB4, ANXA8L1, AP3B1, ZNF525, SCCPDH, PHACTR2, FBLIM1, PPM1A, RP11-452G18.2, SAP30, CRAT, CAMTA2, PSMA2, LARP1,
TMEM125, EBPL, SLC2A5, TMEM205, OGT, PPP1R12A, TFAP2A, SERPINB1, CHTOP, RPS15A, DSTN, DNAJB2, AC012621.2, GTF3C1, DYRK2, LHPP, LEPR, DACH2, EIF2S2, CBS, COQ8A, RPL7L1P11, TMPRSS3, AR, CARS2,
SLC35B1, CALU, SDC1, RDH10, SOX8, SNAPC3, ASL, BCL9L, HKDC1, TMEM126B, GMPS, RBPMS, RAC1, SS18L2, DSEL, RHPN2, NES, TANC1, FKBP1B, KRT23, C7, RAI14, WAC, OSCAR, ARHGAP25,
SDC2, TAGLN, RAP1B, AP000907.1, SSTR1, ACVR1, MDN1, GOPC, NCAPG, ZNF721, IMPA1, USP34, COMMD6, SPTSSA, PPP1R9B, ANXA11, FGF9, H2BC21, ARID4A, SLC36A4, UBXN4, SDHD, MST1R, IFI35, XXYAC-YRM2039.2,
NBPF10, TECR, TTC7A, SPRY1, GADD45A, TKT, MYG1, HHIP, HEATR5B, DNALI1, SEMA5A, RBM26, PAICS, TIMP3, ZNG1B, PDZK1IP1, PIP, SEPTIN7, AC008810.1, CCDC183, IFI44L, MTHFD1L, ATAD1, ZBED4, TARDBP,
MMP10, UQCRH, LUC7L3, DESI2, FAM111A, FMO2, RPS15, YWHAG, SLC38A1, RABAC1, PBDC1, CES1, ZNF626, SP110, TMEM204, RP11-1407O15.2, TST, ATP8B1, IGHG1, SERINC2, FUBP1, PNPT1, BOLA2, ZNF280D, RAB3IL1,
PBX1, ITPR2, LGR6, KRT18, MOCOS, NMB, FAP, GAS1, GEM, RGS3, FAT1, LXN, STXBP1, DMTF1, HSD3B7, PPP1R13B, DDX18, TPPP3, RPL24, IPPK, MRPS31, BPTF, CLDN3, TM4SF4, DICER1,
GALC, SFSWAP, ZNF652, JMJD4, CCDC102B, CCDC71, GPANK1, TMEM167A, EVA1B, GBE1, SOX12, PRCP, DAG1, PLXDC2, ODR4, COPZ2, MSH5, AC129778.2, GOLGA8DP, DHRS3, COQ8B, REG1B, PIF1, CFB, OGN,
SLC38A2, PARP4, PNPLA4, CBLB, IGF1R, RP13-77O11.11, TOX3, EEF1A1, OSR2, UBE3C, IARS2, DYNC2I2, DHTKD1, ITGA5, IGFBP4, HAUS8, PPDPF, ZNF273, CROT, GTF2H5, EMILIN1, HELQ, CDH1, SLC30A1, OSBPL9,
COPS6, IFT74, GUCY2D, REV3L, RARS2, AADAT, AVPI1, PNP, TRAPPC5, NDUFB4, SIGLEC16, SIRAL2, TLR5, DBP, SERPING1, RIMKLB, RPS14, CFAP276, CD82, CAPN2, TMX3, HSD17B1, B2M, TET1, CRIM1,
SRP72, PTX3, NCAPG2, ICMT, MYO1B, DNAJC22, GNL3, RP11-845M18.1, SIRPB1, CRYAB, PSMD8, CITED2, CARD6, COL8A2, DNM3, DARS1, ZRANB2, SULT1C2, KIF23, MORC3, SNHG29, CDH11, SPON1, SEC61G, GAS5,
TRIP10, LRP11, SERF2, CENPQ, PARP10, NPTN, CTBP2, IL34, ITPR3, HEXIM1, HTRA1, GLMN, CCT8, LYRM7, CLDN7, RAB29, TMEM209, CCDC85B, SLC35G2, AGPAT2, LRFN3, MYO5B, USP1, DONSON, DOP1A,
PMS1, AC090699.1, SRM, MMP23B, STK38, KIT, SKIL, TRIM38, MAPKAP1, BX255923.1, MICU2, SMARCC2, OGDH, MRPL48, SNU13, AC022098.1, GPR160, PYGB, LIG4, AC026703.1, TNFSF11, PRKAR1A, REEP3, CCDC82, TFB2M,
DUSP1, ARHGAP1, ERCC5, FGF13, TMEM132A, DUSP22, RNASET2, UBA52, HEXIM2, SYS1, UQCRC1, AL353997.5, TCTN1, KALRN, CCDC40, SCRN1, SCHIP1, CMBL, DPT, COL15A1, ECH1, HSD17B4, PLOD2, PLXNA2, COLEC12,
NTHL1, RHOT2, MTUS1, CHST1, LINGO1, ZNF581, HNRNPH1, RAPGEF2, ANXA2P1, COLGALT1, SLC25A33, HACL2, PCTP, PON2, SUGT1, JMJD1C, ZNF587, GPNMB, CTD-2503O16.2, PCGF2, RPL22L1, CD58, DEPDC1B, PAG1, BICDL2,
PTBP2, SUPT7L, RHOU, COX7B, ADM, CARMIL1, MKLN1, TMBIM1, SUMF1, TNRC6C, INHBB, PGM3, NBEAL1, PSMD13, NUMA1, PSMD3, SH2D3A, ZNF518A, WIPF1, GUK1, TSPAN13, CLEC11A, PHYH, NID2, CDC42BPA,
UROS, CCDC186, RRAS, TPM4, OCLN, FABP6, REV1, CD44, RGPD6, KIF21A, MINDY1, FLOT1, LMNA, JPT2, HERC4, ALDH5A1, GTF3C3, IVD, UNC45A, CDC16, MS4A7, SLC7A11, FBXL5, SEPTIN2, ST6GALNAC2,
SCGB3A1, NT5C3B, EGLN3, SIL1, TERF1, GPX3, APOD, GPATCH2, GPAT2, SNRPG, RBP4, FN1, ENC1, JAGN1, EIF4G2, MAP3K12, CDYL, DNM1, CTAGE6, OIP5, CNN3, PDGFRA, ABI3BP, FLI1, GATAD1,
SLK, KLK4, LPXN, SKAP2, METTL18, SNORA64, CST7, TOB1, HSFX2, CCT2, MYCL, MSLN, SMARCA1, CCDC34, PTER, ARHGEF19, SLC35A1, SGCE, CCL2, LAMB1, NENF, SYNGR1, RABEP1, SLC37A4, NDUFAF7,
ANXA3, CRIP1, DUSP15, EDEM1, AKR7A2, RPL13AP25, SPARC, CTB-134H23.1, TK1, EIF4G3, KIF21B, ID3, DPM2, WIPI2, CLDN23, FGFR1OP2, EPCAM, FUS, FKBP10, RPS6KA5, PARVA, HMOX1, NDUFB1, MRPL53, DOCK11,
VGLL1, TBL1XR1, TPRKB, KRT5, MZT2A, NDUFS1, BIRC2, UGDH, NPRL2, YES1, ST6GALNAC4, RP11-57A19.3, NNMT, TNNT1, ALDOC, PLIN2, MAP7D3, S100A4, PCGF6, ORAI1, PER2, UBE2M, CD36, SLC39A11, ZFYVE16,
MARK2, MSN, LANCL1, CARHSP1, SREBF1, RIOK1, NDUFA13, EIF3M, COX7A1, PHF20L1, COL14A1, GTPBP2, CPE, HOMER3, IDUA, FNBP1, GRTP1, ACSL3, CLASP1, H19, MXD4, CORO7, CHURC1, PIH1D1, F12,
TSLIG3A, HDAC11, HOOK1, PTGIS, EPC1, HAPLN1, KRT86, LRRC37B, PSMC6, MYBPC1, FAM76B, GNL2, UBE2L3, CWC22, IST1, ARMC1, ARHGAP18, NCOR2, IFIT2, PGAP6, EPB41L2, RBM12, PCDHB9, INHBA, PRSS21,
ZFP57, PXDN, MYH9, FRAT1, SLC35G6, ESYT2, BCAS3, PDLIM2, RBM5, CD93, VGF, MPC1, SOX4, IFRD1, BLOC1S6, SS18L1, NSUN3, PSMD9, RP11-347C12.1, HMOX2, EHF, DCLRE1C, RASA2, TBP, CYBRD1,
ZFHX3, ABHD8, RPL29P2, ADIPOR1, USP11, TMED2, SPTAN1, NINJ2, EIF5B, TCTA, PELO, MTF2, NDUFA5, BRK1, ZNF146, OLFML3, DEK, ITGB6, ALOX15B, MXRA5, SEMA3C, ETNK2, UNC5B, ATRIP, ANOS1,
PSCA, TMEM47, MIF, ITGBL1, ORMDL1, YIF1B, SKIC3, CAMK2N1, OLFML2A, NPRL3, PABPC4, PSMG3, RP4-697K14.7, WDR18, IL12RB2, FCGRT, STK11, PPIC, TIPRL, DHRS7, GFER, FBXO11, ALDOA, KRT6C, POLR1E,
DNMT3A, ST3GAL6, EFHD1, ARL6IP4, MRPL47, CRYBB2P1, GOLGA4, MYO19, POTEC, TACC2, RAMP1, SLC37A3, TPM1, GPER1, PRR15, PRRX1, RPS23, AFF2, KLC3, FXYD5, GALE, CELSR1, AC091565.1, SEC22C, ESRP1,
CHD7, NUCKS1, MED1, OXA1L, PNKP, NVL, SRRM1, PRKCI, VPS28, PDE9A, LYPD6, GOLGA6L2, CTSK, DMKN, PNISR, LYNX1, AMER3, GPR180, CAST, TCF19, TRIOBP, ERCC6L2-AS1, OTUD4, RGS5, TMEM64,
GPCPD1, CUEDC2, RP4-798C17.5, RBM47, H1-3, RBM6, UBL5, TMEM106C, CREB3L4, USP24, ITPRIP, ISG15, LRRC75B, E2F3, MRPL38
